Organism: Homo sapiens
Source: Harmonizome dataset Klijn et al., Nat. Biotechnol., 2015 Cell Line Gene Mutation Profiles
Set type: cell line
Association: gene-cell line associations by mutation of gene in cell line
Measurement: single nucleotide polymorphism by microarray

Genes (152):
ACAD11, ADAMTS6, ANKRD39, ARFIP1, ARHGAP23, ASXL2, AXIN1, B9D2, BCORL1, BHLHE40, BLOC1S4, BLTP1, BOD1L1, BRAF, BRSK1, C8orf58, CACUL1, CAPN10, CBX8, CD320, CDC40, CELSR3, CERKL, CLIP2, CLK1,
CMSS1, COL4A5, COL5A1, COL5A2, COPB1, COQ8B, CPSF1, DENND2B, DICER1, DNLZ, DRC8, DYRK4, EDRF1, EPB41, EPHB2, EXT1, FBXO30, FOXP4, GNA13, GPAM, GSTCD, HACL2, HAUS5, HCP5, HELLS,
HSF1, HSPA1L, HTT, IDO1, IFIT1B, IFNAR2, IGF2R, IMP4, INPP5A, INTS1, IQCC, IRAG1, IRF9, IRS2, ITCH, ITPR1, KCNJ8, KDM2A, KDM4B, KIF15, KIF26B, KMT2D, KPNA5, KRTAP1-3, KXD1,
LONP1, LY6S-AS1, MAML2, MARCHF4, MARS1, MECOM, MRPS5, MRTFB, MTOR, MYO18A, NALCN, NECTIN4, NEIL3, NKIRAS2, NOP2, NOTCH3, NPRL3, NRP1, OARD1, ODAD2, OPTN, OSBPL7, PAPPA, PBDC1, PCBP4,
PHLDB3, PLSCR1, PPM1D, PPP1R13B, PRKCSH, PRMT9, PRR12, PTK2B, PTPRA, PTX3, PXDN, RBSN, RGL2, RPGRIP1L, RTN2, RUSC2, S1PR1, SBNO2, SCAF1, SEMA7A, SESN1, SF1, SGCA, SIRPB1, SLC25A35,
SOS2, SPEG, STARD9, STAU2, TANC1, TECPR2, THSD4, TIMM21, TK2, TLL1, TMEM184B, TMEM80, TNFRSF10A, TNFRSF25, TRANK1, UBR5, USF3, VASN, VSIR, WDPCP, ZBED11, ZFHX3, ZNF496, ZNF512B, ZNF804A,
ZRANB1, ZSWIM6

Set: SW 982
disease: synovial sarcoma (Cell Line Ontology, CLO_0009206)
